GO term: regulation of smooth muscle cell proliferation
Species: Macaca mulatta
Database: Gene Ontology annotations
Description: Any process that modulates the frequency, rate or extent of smooth muscle cell proliferation.
Identifier: GO:0048660
Synonyms: regulation of SMC proliferation
Parent terms: is a regulation of cell population proliferation
Regulates: regulates smooth muscle cell proliferation
Child terms with annotated genes: positive regulation of smooth muscle cell proliferation (42); negative regulation of smooth muscle cell proliferation (30); regulation of vascular associated smooth muscle cell proliferation (34)
Aspect: biological process
Evidence codes: IEA electronic annotation

Genes annotated directly: involved in, IEA (6):
CTNNB1, NR4A3, PRKDC, TCF7L2, XRCC5, XRCC6

Further genes annotated to more specific terms (67):
- PDGFB (platelet derived growth factor subunit B)
- CNN1 (calponin 1)
- PDGFRB (platelet derived growth factor receptor beta)
- DNMT1 (DNA methyltransferase 1)
- CDH13 (cadherin 13)
- IL18 (interleukin 18)
- MFN2 (mitofusin 2)
- CDKN1B (cyclin dependent kinase inhibitor 1B)
- HMOX1 (heme oxygenase 1)
- CDKN1A (cyclin dependent kinase inhibitor 1A)
- THBS1 (thrombospondin 1)
- ID2 (inhibitor of DNA binding 2)
- MEF2D (myocyte enhancer factor 2D)
- TGFB3 (transforming growth factor beta 3)
- RGCC (regulator of cell cycle)
- HBEGF (heparin binding EGF like growth factor)
- IGFBP5 (insulin like growth factor binding protein 5)
- ELANE (elastase, neutrophil expressed)
- MMP2 (matrix metallopeptidase 2)
- SERPINF2 (serpin family F member 2)
- A0A5F7ZAL9
- SOD2 (superoxide dismutase 2)
- EFEMP2 (EGF containing fibulin extracellular matrix protein 2)
- IL10 (interleukin 10)
- PIK3R1 (phosphoinositide-3-kinase regulatory subunit 1)
- HTR1B (5-hydroxytryptamine receptor 1B)
- SULF1 (sulfatase 1)
- GPER1 (G protein-coupled estrogen receptor 1)
- ANG (angiogenin)
- ADIPOQ (adiponectin, C1Q and collagen domain containing)
- PTGIR (prostaglandin I2 receptor)
- BMPR1A (bone morphogenetic protein receptor type 1A)
- IL12B (interleukin 12B)
- PRKG1 (protein kinase cGMP-dependent 1)
- PPARG (peroxisome proliferator activated receptor gamma)
- JUN (Jun proto-oncogene, AP-1 transcription factor subunit)
- HES5 (hes family bHLH transcription factor 5)
- LDLRAP1 (low density lipoprotein receptor adaptor protein 1)
- IL12A (interleukin 12A)
- EDN1 (endothelin 1)
- FOXJ2 (forkhead box J2)
- P2RY6 (pyrimidinergic receptor P2Y6)
- IL6R (interleukin 6 receptor)
- BMPR2 (bone morphogenetic protein receptor type 2)
- IL6 (interleukin 6)
- PDCD4 (programmed cell death 4)
- ADAMTS1 (ADAM metallopeptidase with thrombospondin type 1 motif 1)
- TGFB1 (transforming growth factor beta 1)
- MMP9 (matrix metallopeptidase 9)
- CCL5 (C-C motif chemokine ligand 5)
- FOXP1 (forkhead box P1)
- MEF2C (myocyte enhancer factor 2C)
- BMP4 (bone morphogenetic protein 4)
- MYOCD (myocardin)
- AKT1 (AKT serine/threonine kinase 1)
- IGF1 (insulin like growth factor 1)
- TNFAIP3 (TNF alpha induced protein 3)
- TRIB1 (tribbles pseudokinase 1)
- IFNG (interferon gamma)
- IGFBP3 (insulin like growth factor binding protein 3)
- BMP2 (bone morphogenetic protein 2)
- FGF9 (fibroblast growth factor 9)
- AIF1 (allograft inflammatory factor 1)
- ERN1 (endoplasmic reticulum to nucleus signaling 1)
- APOD (apolipoprotein D)
- TNF (tumor necrosis factor)
- UTS2 (urotensin 2)
